photoreceptor cell maintenance
Homo sapiens, miEAA, miRPathDB GO Biological process mature

microRNAs (1):
- hsa-miR-374c-3p
